# asymmetric cell division (GO:0008356)

Organism: Mus musculus
Source: miEAA, GO Annotations indirect mature

microRNAs (8):
mmu-miR-3971, mmu-miR-761, mmu-miR-15a-5p, mmu-miR-340-5p, mmu-miR-3475-3p, mmu-miR-214-3p, mmu-miR-3076-3p, mmu-miR-331-3p
